Organism: Homo sapiens
Source: ChEA3 tissue library, skin
Content: genes co-expressed with the factor in samples of this tissue

Co-expressed genes (300):
SLC25A48, GCM1, AC008686.1, CELF5, SIAE, GPR35, ZNF414, DPP6, GBP1P1, AC091493.1, CELF4, FAM110D, USF1, CDKL1, RP11-451G4.2, ZNF66, CD3G, CTD-2062F14.2, ADRB1, DAW1, PPIL6, LRRC37A, RPS3AP46, MYO3B, AFMID,
MMACHC, SUZ12P1, HTATSF1P1, HES7, RP4-569D19.5, RP11-628J14.1, LYPD4, NIFKP4, EMX2, MIR9-1HG, CSF2RA, LMO3, TMC5, SIX3, CRB1, RP5-928E24.4, HMGN1P14, SYT12, RHD, SCUBE1, GDPGP1, TRIM72, SYCP3, LRRC4C, EFR3B,
SULT1A1, RPS2P45, ZNF333, TBR1, ABC7-42418200C9.1, C16orf54, PCNX2, CAMK2B, MTHFD2P1, FOXB1, SERAC1, CFAP157, ALG14, AC004386.4, PCSK6, SHOX, SFI1, CTC1, PCDHB1, ARHGAP44, OPRK1, UBTFL11, KCNJ3, LLNLF-187D8.1, PIGX,
CNKSR2, KLLN, GRIA4, C9orf78, IL1RAPL1, RP11-475F14.1, IGLVVII-41-1, IGHVIII-67-3, RP11-598G2.1, GU182338.2, IGLV3-31, CTD-3216D2.4, RP11-726G23.8, IGHVIII-26-1, LL22NC03-102D1.16, RP11-413N13.1, RP4-655C5.7, RAB9AP5, AC008641.1, RP1-81D8.6, ELOCP12, ELOCP6, IGHD3OR15-3A, IGHD3OR15-3B, RP11-5K16.3,
RP11-529J17.5, ELOCP10, ELOCP34, TRIM60P10Y, SLC25A1P2, CH17-223I5.10, NUP210P2, USP9YP16, RP11-586K12.5, RP11-468N14.8, IGHVII-67-1, REXO1L9P, RP11-76H14.5, RP11-395E19.5, CTD-2057D4.2, AC010518.3, RP11-1437A8.2, NMTRS-TGA3-1, AC005042.1, AC006499.9, AC008622.1, AC009121.1, AC011380.1, AC012363.1, AC016734.1,
AC018902.1, AC022210.1, AC026449.1, AC055866.1, AC063956.1, AC063956.2, AC069499.1, AC073130.2, AC104581.1, AC105009.1, AL138751.1, AL158839.1, AL162426.1, AL356135.1, AP001888.1, CH17-184J24.2, CH17-184J24.3, CH17-184J24.4, CH17-220P3.1, CH17-220P3.2, CH17-220P3.3, CR759815.1, CR847794.1, CT476828.15, CT476828.7,
CT476828.8, GU182339.6, GU182343.5, GU182351.11, GU182354.3, GU182354.5, GU182358.3, IGHD1-1, IGHD1-14, IGHD1-20, IGHD1-26, IGHD1-7, IGHD1OR15-1A, IGHD1OR15-1B, IGHD2-21, IGHD4-11, IGHD4-17, IGHD4-23, IGHD4-4, IGHD4OR15-4A, IGHD4OR15-4B, IGHD5-12, IGHD5-18, IGHD5-24, IGHD5-5,
IGHD5OR15-5A, IGHD5OR15-5B, IGHD6-13, IGHD6-19, IGHD6-25, IGHD6-6, IGHD7-27, IGHV1OR16-2, IGHVIII-22-2, REXO1L10P, RP1-66C13.2, RP11-145M9.2, RP11-147B8.3, RP11-157B13.10, RP11-23E10.5, RP11-324E6.8, RP11-32B5.4, RP11-483E23.12, RP11-536P16.11, RP6-166C19.17, RP6-166C19.18, RP6-166C19.20, RP6-166C19.23, SPDYE13, TRBD1,
TRDD1, TRDD2, TRDD3, USP9YP24, VN1R105P, WI2-1043J20.1, XXBAC-BCX105G6.11, DNAJC19P2, RP11-373F14.2, UBDP1, GNG5P1, USP9YP33, IGHVIII-25-1, IGHVIII-5-1, WI2-2221J1.1, AL049872.1, GU182352.6, AC006445.1, RP11-27G13.5, RP11-373F14.1, IGHVIII-67-2, AC010518.2, KRT18P53, GPLD1, AC137675.1,
RP11-536C10.22, AC017019.1, IGLVI-42, RP11-317O24.3, AC097463.2, RP11-586K12.7, GU182343.7, TSPY16P, GU182353.5, AC137527.2, TSPY23P, RP11-5C23.4, RPS28P1, USP9YP35, RP11-147B8.2, XXBAC-B33L19.10, RP11-269M20.2, AC009892.2, RP11-284H12.1, RP1-37N7.7, AC126407.1, RP11-144A16.5, AC007967.2, RP11-272G22.1, AL133475.1,
RP4-608O15.4, MRPS18BP1, CACNA1A, AC005176.3, AL135842.1, ANKS4B, RP11-856M7.7, AC098784.1, CTC-281M20.3, IGHVII-65-1, AC010154.2, TSPY24P, LA16C-60G3.5, RP11-536C10.17, RP11-363E6.1, KRTAP9-10P, TRAPPC2P8, IGHVII-53-1, RP1-207H1.2, RP11-139F9.1, RP11-507A3.1, CRYGGP, YWHAEP2, PNPLA4P1, RP5-1114G22.1,
USP9YP12, RP11-5P18.11, DBET, RP11-192I24.1, TSPY14P, RP11-390C19.1, MRPS16P3, USP9YP36, ELOCP9, USP9YP18, IGHD2OR15-2A, IGHD2OR15-2B, RP11-1118M6.2, RP11-56L13.6, RP11-536C10.15, RBMY1KP, IGHVII-62-1, RP6-166C19.12, RP6-166C19.13, RP6-166C19.15, RP6-166C19.19, RP6-166C19.21, RP11-677O4.5, CT476828.1, CT476828.10

Transcription factor: ZNF688 (zinc finger protein 688)
